# AZD-1480

Organism: Homo sapiens
Source: Probes & Drugs

Targets (5):
- JAK3 (Janus kinase 3): biochemical pActivity 7.22
- TYK2 (tyrosine kinase 2): biochemical pActivity 8.7
- JAK1 (Janus kinase 1): biochemical pActivity 9.7
- AURKA (aurora kinase A): biochemical pActivity 4.89
- JAK2 (Janus kinase 2): biochemical pActivity 9.15
